# olefinic compound metabolic process

Organism: Saccharomyces cerevisiae S288C
Source: Gene Ontology annotations
Aspect: biological process
Evidence codes: IEA electronic annotation

The chemical reactions and pathways involving an olefinic compound, any compound which contains a carbon-carbon double bond (aka C=C).

Genes annotated directly (1):
- FDC1 (putative phenylacrylic acid decarboxylase FDC1): involved in, IEA

Further genes annotated to more specific terms (1):
- PAD1 (phenylacrylic acid decarboxylase PAD1)

Identifier: GO:0120254
Synonyms: alkene substituted compound metabolic process; alkene substituted compound metabolism
Parent terms: is a metabolic process
Child terms with annotated genes: cinnamic acid metabolic process (2); ferulate metabolic process (1); olefinic compound catabolic process (2)
